# positive regulation of auxin biosynthetic process

Organism: Arabidopsis thaliana
Source: Gene Ontology annotations
Aspect: biological process
Evidence codes: IGI genetic interaction; IMP mutant phenotype; IPI physical interaction

Any process that activates or increases the frequency, rate or extent of the chemical reactions and pathways resulting in the formation of auxins, plant hormones that regulate aspects of plant growth.

Genes annotated directly (7):
- IDD14 (indeterminate(ID)-domain 14): acts upstream of or within, IGI with IDD16, SGR5 PMID:24039602
- PLC2 (phospholipase C 2): acts upstream of or within, IMP PMID:26340337
- SGR5 (C2H2-like zinc finger protein): acts upstream of or within, IGI with IDD16, IDD14 PMID:24039602
- LEC2 (AP2/B3-like transcriptional factor family protein): acts upstream of or within, IMP PMID:18287041
- IDD16 (indeterminate(ID)-domain 16): acts upstream of or within, IGI with IDD14, SGR5 PMID:24039602
- ANT (Integrase-type DNA-binding superfamily protein): involved in, IPI with YUC4 PMID:33730150
- MEE45 (Transcriptional factor B3 family protein): acts upstream of or within, IGI with YUC4 PMID:33730150

Identifier: GO:0010601
Parent terms: is a regulation of auxin biosynthetic process; is a positive regulation of hormone biosynthetic process; is a positive regulation of auxin metabolic process
Regulates: positively regulates auxin biosynthetic process
